# Mlxipl (MLX interacting protein-like) (part 1 of 2)

Organism: Rattus norvegicus
Source: UniBind robust binding sites
Method: ChIP-seq peaks with a well-placed motif match, within 1000 bases of a transcription start site

Genes with a site, most supported first (3775):
Cited2, Hbs1l, Slc2a12, Sod2, Xrcc1, ENSRNOG00000019310, Ccne1, Shank1, Grin2d, Nav2, Fancf, Arrdc4, Arrb1, Syt9, Sbf2, Xpo6, Kctd13, Vegfb, Patl1, Vps13a, Ch25h, Ppp1r3c, Cnnm1, Erlin1, Clcn7,
Smim23, Mgat4b, P4ha2, ENSRNOG00000000622, Camkk1, Rflnb, Sez6, ENSRNOG00000048453, Aatf, Rps6kb1, Mks1, Dlx4, Phospho1, Fbxl20, Gjd3, Odad4, Tubg2, Rprml, Abca5, Kif19, Sec14l1, Cep131, Btg3, Zbtb21, Cd47,
Pds5b, Tmem184a, Orai2, Tmem248, Phkg1, Ran, Ccdc92, Acad10, Brap, Rab35, ENSRNOG00000059703, Ccdc93, ENSRNOG00000060611, Gpr25, Camsap2, ENSRNOG00000011137, Rgs16, Tada1, Rab3gap2, Noa1, Polr2b, Kit, Gabra2, Sepsecs, Cpeb2,
Rasl10a, Grb10, Spred2, ENSRNOG00000061602, Zfp503, Ppp1r3e, Fam124a, Xpo7, ENSRNOG00000001030, Ccser2, Prxl2a, Ifi30, Crtc1, Comp, Upf1, Atp6v1b2, Naf1, Hpgd, Ppp1r3b, Ddhd2, Lamp1, Gcnt2, Mcur1, ENSRNOG00000021752, Mrpl32,
Psma2, Cables1, Ino80c, Map3k2, Trim36, ENSRNOG00000061023, Slc12a2, Cc2d1a, Brme1, Hsf4, Gfod2, Usp10, Map1lc3b, Banp, Cdt1, Tarbp1, Cog6, ENSRNOG00000058416, Cers2, Txnip, AABR07012592.1, Eeig2, Rtca, Mcub, Stk38,
U2af1, Specc1l, Ipmk, Phyhipl, ENSRNOG00000000639, Herc4, Foxo3, Zmynd19, Paxx, Dab2ip, ENSRNOG00000049377, Itprid2, Ptprj, Gpr176, Eid1, Zc3h8, Atrn, Chgb, Ralgapa2, Fkbp1a, Tbc1d20, Cstf1, Vapb, Pcmtd2, Capza2,
Cped1, Zfp800, Repin1, Mat2a, Vgll4, Ankrd26, Necap1, Fkbp4, Maged2, Klhl32, Tmem268, Ccdc171, ENSRNOG00000054330, Txndc12, Srrm1, Ubr4, Zbtb17, Tmem201, Slc25a33, Prkd3, Cdc42ep3, Spdya, Ppp1cb, Preb, Klf11,
Adi1, Acp1, Sh3yl1, Sos2, Acot4, Tmem179, ENSRNOG00000055696, Jag2, Ptprn2, Matk, Mbd3, Plk5, ENSRNOG00000062170, Them6, Tigd5, Foxred2, ENSRNOG00000057791, Slc61a1, Shfl, Smarca4, Dpy19l2, Barx2, Vps11, Dmxl2, Parp6,
Pkm, C8h15orf61, Spg21, Slc25a36, Alas1, Bsn, Cspg5, Mllt1, Ranbp3, Dnph1, Lrrc73, Xpo5, Polh, Phf3, Ndufv2, Syn1, Mid1ip1, ENSRNOG00000058059, Bclaf3, Ubl4a, Epm2a, Utrn, Aig1, Map3k5, Map7,
Stx7, Hint3, Tppp, Brd9, Trip13, ENSRNOG00000045233, ENSRNOG00000057928, Ube2ql1, Nsun2, Srd5a1, Mtrr, Fastkd3, Mthfd1l, Cnksr3, Tmem181, Wtap, Igf2r, Map3k4, Qki, ENSRNOG00000024149, Dact2, Pdcd2, Leng1, U2af2, Syt5,
Rdh13, Slc8a2, Dhx34, ENSRNOG00000060587, ENSRNOG00000049661, Sae1, Gng5-ps5, Gng8, Hif3a, Mypop, AC110846.1, Opa3, Klc3, Exoc3l2, Zfp296, Smg9, Atp1a3, Pafah1b3, Bckdha, Exosc5, Sptbn4, Dyrk1b, Timm50, Fbxo27, Dpf1,
Eif3k, Map4k1, Fam98c, Mir3569, Kmt2b, Hamp, ENSRNOG00000022919, Lrp3, Dpy19l3, Zfp507, Vstm2b, Aspdh, Ptov1, Lin7b, Ntf4, Bax, Ca11, Sult2b1, Kcnj11, ENSRNOG00000050026, Kcnc1, Gtf2h1, Hps5, ENSRNOG00000050806, E2f8,
ENSRNOG00000053281, Prmt3, Gabrb3, ENSRNOG00000056061, Chsy1, Nr2f2, Slco3a1, Det1, Isg20, Snrpepl2, Mesp2, Pde8a, Cpeb1, Sh3gl3, Mex3b, Arnt2, Prss23, Picalm, ENSRNOG00000062120, Aqp11, Pak1, Thap12, Uvrag, Lipt2, Rab6a,
Relt, Or52h9, Trim3, Arfip2, Timm10b, Dnhd1, Lmo1, Dennd5a, Tmem41b, Ipo7, Usp47, ENSRNOG00000054914, ENSRNOG00000059791, Pde3b, ENSRNOG00000061369, Coq7, Gde1, Eef2k, Usp31, Gga2, Snrpn, ENSRNOG00000059764, Kdm8, Cln3, Nupr1l1,
Tlcd3b, Doc2a, Taok2, Sez6l2, Asphd1, ENSRNOG00000020217, Zfp771, Sephs2, Zfp764l1, Bcl7c, Mir762, Hsd3b7, Stx4, Vkorc1, Pycard, Tial1, Plekha1, Chst15, ENSRNOG00000060219, Jakmip3, Pwwp2b, Mtg1, B4galnt4, Deaf1, ENSRNOG00000018061,
Rnu6-81, Mrpl23, Ascl2, Kcnq1, ENSRNOG00000054222, Dhcr7, Shank2, Lrp5, Unc93b1, Cabp2, Kdm2a, Syt12, Pc, ENSRNOG00000057099, Lrfn4, Ctsf, ENSRNOG00000046560, Snx15, Rasgrp2, Rps6ka4, Esrra, Plcb3, Ppp1r14b, Macrod1, Naa40,
Fads2, Vwce, Zfp91, Rorb, C1h9orf40, Pcsk5, Ptar1, Apba1, Entrep1, Tjp2, Fxn, ENSRNOG00000058592, Rfx3, Ric1, ENSRNOG00000052057, Sgms1, Rnls, ENSRNOG00000053699, Pcgf5, Exoc6, Lcor, Slit1, Ubtd1, Mms19, Cpn1,
Ndufb8, Slf2, Lbx1, Pprc1, Nfkb2, Psd, Pcgf6, Neurl1, Sh3pxd2a, Add3, Mxi1, Pdcd4, Adra2a, Vwa2, Hspa12a, Shtn1, Eif3a, Prdx3, Grk5, ENSRNOG00000051382, Snx29, Alg1, Nagpa, Sec14l5, Ubn1,
Glyr1, Nudt16l1, Tedc2, LOC120099421, Mlst8, Fahd1, Hagh, Unkl, ENSRNOG00000054105, Mcrip2, Pgap6, Nprl3, Mpg, Rhbdf1, Nsg2, Npm1, Gabrb2, Ccnjl, Adam19, Tbc1d9b, Rufy1, Sec24a, Skp1, Vdac1, Aff4,
Rad50, Slc22a5, Gm2a, G3bp1, Cnot8, Gemin5, Zfp692, Cfap144, Rnf187, ENSRNOG00000022725, Guk1, Jmjd4, Snap47, Flcn, Rai1, Atpaf2, Gid4, Alkbh5, Llgl1, Shmt1, Kcnj12, Rnf112, Akap10, Cenpv, Cox10,
Ntn1, Myh10, Tmem107, Kcnab3, Rnf227, Snord10, LOC120095433, Slc2a4, Med11, Zmynd15, Cxcl16, Pld2, Mink1, Spag7, C1qbp, Med31, ENSRNOG00000014865, Smtnl2, Mybbp1a, Spns2, Zzef1, Cyb5d2, P2rx5, Cluh, Wdr81,
ENSRNOG00000007771, Gemin4, Abr, Traf4, ENSRNOG00000012579, Slc46a1, Wsb1, Rab11fip4, ENSRNOG00000035658, ENSRNOG00000054016, Suz12, ENSRNOG00000021780, Synrg, Tada2a, Myo19, Ppm1d, Cltc, Ypel2, Trim37, Dgke, Nog, ENSRNOG00000002456, Tom1l1, ENSRNOG00000052162, Utp18,
Luc7l3, Ppp1r9b, Tbkbp1, Kpnb1, Epop, Cisd3, Lasp1, Stac2, Mien1, Gsdma, Thra, Nr1d1, Casc3, LOC120095334, ENSRNOG00000051089, Eif1, Dhx58, Kcnh4, Naglu, Vat1, Rnd2, Etv4, Dusp3, Tmem101, Slc4a1,
Fam171a2, ENSRNOG00000059149, Eftud2, Dnaaf19, Hexim2, Plekhm1, Tanc2, Cacng4, Prkca, Cep112, ENSRNOG00000036745, AC106648.1, Sox9, Slc39a11, Cog1, Caskin2, Tsen54, Unk, Trim65, Evpl, Sphk1, Mettl23, Jmjd6, Syngr2, Tk1,
ENSRNOG00000002946, ENSRNOG00000055889, ENSRNOG00000058777, Faap100, Slc25a10, Gcgr, P4hb, Mafg, Aspscr1, Hexd, Ogfod3, Cybc1, Wdr45b, Qtgal, Chmp2b, Gbe1, Usp25, Cxadr, LOC120095766, Mis18a, Cfap298, Mrps6, Runx1, Chaf1b, Vps26c,
Dyrk1a, Bace2, Prdm15, ENSRNOG00000052394, Cpox, Slc35a5, Atg3, Rmp64, Atp6v1a, Naa50, Lrrc58, Casr, Slc49a4, Hspbap1, Hacd2, Itgb5, Snx4, Tfrc, Xxylt1, ENSRNOG00000001724, Dgkg, ENSRNOG00000040314, Senp2, Tmem41a, ENSRNOG00000001767,
ENSRNOG00000056559, ENSRNOG00000038184, Abcf3, Septin5, Comt, Txnrd2, Ranbp1, Trmt2a, Rtn4r, Slc25a1, Med15, Klhl22, Hic2, Sdf2l1, Spag6l, Yars2, Spidr, Xab2, Pet100, Elavl1, Map2k7, Slc7a1, Pan3, ENSRNOG00000055687, Gsx1,
Tmem130, Bhlha15, Pms2, Aimp2, Ankrd61, Eif2ak1, Wipi2, Radil, ENSRNOG00000001107, Iqce, Lfng, ENSRNOG00000052121, Snx8, Mafk, Gpr146, Mir339, Get4, Dnaaf5, Pdgfa, LOC148002219, Cops6, ENSRNOG00000048077, Ache, Ccl26, Fzd9,
Bcl7b, Stx1a, Gtf2ird1, ENSRNOG00000001484, Aacs, ENSRNOG00000000979, Ncor2, Gtf2h3, Eif2b1, Tmed2, Diablo, Anapc7, Vps29, Rad9b, Ppp1cc, Erp29, Oas1b, Spring1, Rnft2, Fbxo21, Cabp1, ENSRNOG00000037566, Coro1c, Srrd, ENSRNOG00000052761,
Rnf152, Kdsr, Vps4b, Cdh7, Nifk, ENSRNOG00000047257, Htr5b, Tmem163, Cd55, Rassf5, Slc45a3, Pik3c2b, Ren, Kiss1, Adipor1, ENSRNOG00000057663, Kif21b, Rgl1, Arpc5, Glul, Acbd6, Abl2, ENSRNOG00000002896, ENSRNOG00000057039, Slc19a2,
Atp1b1, Pou2f1, Uck2, ENSRNOG00000050010, ENSRNOG00000055968, Uap1, Atf6, Fcgr2b, Itln1, Grem2, Adss2, Cdc42bpa, Coq8a, Degs1, Susd4, Aida, Lyplal1, Tgfb2, Esrrg, Kctd3, Kcnk2, Smyd2, Vash2, ENSRNOG00000056094, ENSRNOG00000060487,
ENSRNOG00000061078, Glmn, Rpap2, Tgfbr3, Cdc7, ENSRNOG00000052143, Zfp951, Klhl8, C14h4orf36, ENSRNOG00000053286, Mrps18c, Helq, Coq2, ENSRNOG00000043926, Tmem150c, Enoph1, Hnrnpdl, Nup54, Cdkl2, Cxcl1, Rassf6, Igfbp7, Paics, Ppat, Srd5a3,
ENSRNOG00000053058, Rasl11b, Usp46, Nfxl1, Uchl1, Ube2k, Pgm2, Rell1, Rbpj, ENSRNOG00000034513, ENSRNOG00000040878, Zcchc4, ENSRNOG00000049999, Guf1, Ppargc1a, Med28, Lap3, Qdpr, LOC120096805, Wfs1, Man2b2, ENSRNOG00000061779, LOC120096818, Tbc1d14, Cfap184,
Tada2b, Sorcs2, Hmx1, Hgfac, Add1, ENSRNOG00000052531, Tnip2, Zfyve28, Cfap99, Nat8l, ENSRNOG00000038150, Patz1, Nipsnap1, Ewsr1, Rhbdd3, Polm, Ykt6, Camk2b, Nudcd3, Tmed4, LOC134478783, Nacad, Igfbp3, C14h7orf57, Fignl1,
Plek, Cnrip1, Ppp3r1, Meis1, Lgalsl, B3gnt2, Kcnma1, Anxa7, ENSRNOG00000006341, Rpl15, Nr1d2, Slc4a7, ENSRNOG00000053511, Atxn7, Pdhb, AABR07017236.1, Psmc6, Ddhd1, ENSRNOG00000049130, Wdhd1, ENSRNOG00000011377, Pip4p1, Supt16h, Mettl3, Prmt5,
Ap1g2, Emc9, ENSRNOG00000051120, Xpo4, Micu2, ENSRNOG00000053233, ENSRNOG00000056083, Mipep, Kpna3, Spryd7, Trim13, Dpysl2, ENSRNOG00000038619, Kctd9, Cdca2, Ints6, Fzd3, Slc25a37, Entpd4, Ppp3cc, Slc39a14, Lrrc63, Akap11, Rgcc, Bora,
ENSRNOG00000024813, Klf12, Mycbp2, ENSRNOG00000053968, AABR07019088.1, Cln5, Fbxl3, Gpr180, Abcc4, Dzip1, Rap2a, Tm9sf2, Dennd6a, Arhgef3, Cacna1d, Tkt, Sfmbt1, Pbrm1, Gnl3, Sema3g, Phf7, Bap1, LOC120097592, Ercc6, Arhgap22,
Mapk8, Opn4, Tmem38a, Smim7, Calr3, C16h19orf44, ENSRNOG00000014205, Nr2f6, Ankle1, Mrpl34, LOC134478789, ENSRNOG00000054584, Rab3a, Gdf15, Ssbp4, Isyna1, Crlf1, Tmem59l, Cope, Slc25a42, Hapln4, Gmip, Nek1, Clcn3, Galnt7,
Trappc11, Rwdd4, Stox2, Irf2, Ankrd37, Ufsp2, Cfap96, Sorbs2, Pcm1, Slc7a2, Zdhhc2, Micu3, Trmt9b, Lonrf1, Mfhas1, Eri1, ENSRNOG00000054214, Gsr, Tex15, Dusp26, Plpbp, Fnta, Nsd3, Letm2, Fgfr1,
Tacc1, Gpat4, Vdac3, Slc20a2, Smim19, Agpat5, Angpt2, Mcph1, Tdrp, ENSRNOG00000056910, Tfdp1, Atp4b, Gas6, ENSRNOG00000056791, Rasa3, ENSRNOG00000061995, Cul4a, Pcid2, Mcf2l, Tubgcp3, ENSRNOG00000051474, Abhd13, ENSRNOG00000031728, Ptch1, Zfp367,
Ctsl, Cdk20, Cntnap3, Ntrk2, Qng1, Idnk, Tgfbi, ENSRNOG00000054147, Grk6, ENSRNOG00000047752, Fgfr4, Simc1, Nfil3, Auh, Ippk, Rnf144b, Nhlrc1, Kif13a, Nup153, Gmpr, Dtnbp1, Jarid2, Tmem170b, Gfod1, Riok1,
Cage1, Rreb1, Fars2, Lyrm4, Gmds, Dusp22, E2f3, Nrsn1, Mrs2, ENSRNOG00000046144, ENSRNOG00000050478, Hfe, Zscan26, Zscan12, Trim27, Epdr1, Svil, Jcad, Ccny, ENSRNOG00000057298, Pitrm1, Net1, Il15ra, Atp5f1c, Proser2,
Frmd4a, Commd3, Armc3, Fundc2, Thoc1, Rock1, Osbpl1a, Impact, Taf4b, Cdh2, ENSRNOG00000058992, B4galt6, Dsg2, Zfp24, Elp2, Slc39a6, Fhod3, ENSRNOG00000062304, Syt4, Hspa9, Matr3, ENSRNOG00000019062, Apbb3, Dpysl3, Ccdc112,
Dtwd2, Hsd17b4, Snx24, Fbn2, Ifgga2l2, Mir3557, Ppargc1b, Arhgef37, St8sia3, ENSRNOG00000045162, Sec11c, Impa2, Tubb6, Prelid3a, ENSRNOG00000055190, Mbd2, ENSRNOG00000058411, Me2, St8sia5, ENSRNOG00000045604, Epg5, Slc66a2, Nfatc1, ENSRNOG00000061786, Mbp,
Tmx3, Pdp2, Dync1li2, Got2, Setd6, Ccl17, Mt2, Mt3, Tom1, Rbl2, Brd7, Heatr3, ENSRNOG00000046982, Cbln1, N4bp1, Hdip1, Tbc1d9, Pkn1, Mir181c, Mir181d, Mri1, Nfix, ENSRNOG00000042838, Fbxw9, Man2b1,
Otud4, Smad1, Slc10a7, Zdhhc1, Hsd11b2, Atp6v0d1, Ripor1, Nutf2, Nfatc3, Pdf, Psmd7, Mtss2, Gabarapl2, Cenpn, Cmip, Hsdl1, Dnaaf1, Taf1c, ENSRNOG00000057071, Clmb, Klhdc4, Zc3h18, Snai3, Aprt, Afg3l1,
ENSRNOG00000055067, Rab4a, Ttc13, Arv1, Tsnax, Ntpcr, Kcnk1, ENSRNOG00000052701, Tomm20, Mctp1, Arrdc3, Ccnh, Rasa1, Zcchc9, Zfyve16, Homer1, Jmy, Scamp1, Tbca, Wdr41, Enc1, Mccc2, Serf1, Marveld2, ENSRNOG00000052167,
Nln, Sgtb, Ercc8, Ndufaf2, Rab3c, Ankrd55, Plpp1, Ccno, Fst, Fgf10, ENSRNOG00000058320, Prlr, Amacr, Otulinl, Ropn1l, Cct5, Atpsckmt, Ca2, Fabp5, ENSRNOG00000055011, Mrps28, Hps3, Gyg1, Slc2a2, Actrt3,
ENSRNOG00000010119, ENSRNOG00000053688, Usp13, Anxa5, Trpc3, Fgf2, Spry1, Larp1bl, Larp1b, Pgrmc2, Noct, Elf2, Rab33b, Nhlrc3, Proser1, Exosc8, Alg5, Dclk1, Siah2, Med12l, ENSRNOG00000014420, AABR07010787.1, Tiparp, Mfsd1, Il12a,
ENSRNOG00000058126, Nmd3, Golim4, Rapgef2, Fnip2, Snora9, Gria2, ENSRNOG00000059197, Dclk2, ENSRNOG00000060439, Etv3, Gpatch4, Naxe, Slc25a44, Mex3a, Arhgef2, Gon4l, Hcn3, Slc50a1, Efna1, ENSRNOG00000054024, Adam15, Ube2q1, Il6r, Snx27,
ENSRNOG00000057843, Rprd2, Ciart, Sv2a, Bola1, ENSRNOG00000047898, ENSRNOG00000060619, ENSRNOG00000059367, Chd1l, Notch2, Hao2, Wars2, Vangl1, Rsbn1, LOC120101331, Slc16a1, Ddx20, Dennd2d, Lrif1, Lamtor5, Slc6a17, Ampd2, Amigo1, Elapor1, Scarna2,
Lrrc39, F3, AABR07013165.1, Bcar3, Arln, Usp53, Sec24d, ENSRNOG00000009835, Ank2, Fam241a, Pla2g12a, Aimp1, Tbck, Tet2, Cisd2, Metap1, Mir1956, Eif4e, Ccn1, Syde2, Ssx2ip, St6galnac3, Fpgt, Lrriq3, Negr1,
Ptger3, Trim26, Trim39, RT1-S2, Gnl1, Prr3, Tubb5, Ier3, Rxrb, Slc39a7, Pbx2, Rnf5, Ager, Egfl8, Prrt1, ENSRNOG00000052039, Nelfe, Skic2, Vars1, ENSRNOG00000028505, Daxx, Srpk1, Slc26a8, Mapk14, ENSRNOG00000061950,
Cpne5, Pi16, Smim29, Nudt3, Pacsin1, Anks1a, Rpl10a, Abcg1, Ndufv3, Hsf2bp, Rrp1b, Agpat3, Icoslg, Cfap410, ENSRNOG00000057487, Lss, Lrrc75b, Fam13c, Ccdc6, Jmjd1c, Reep3, Lrrtm3, ENSRNOG00000056298, Sar1a, Vps26a,
Ddx50, Asf1a, Man1a1, Hs3st5, Hdac2, Smpd2, Ppil6, Cd164, Armc2, Mtres1, Prdm1, ENSRNOG00000050735, ENSRNOG00000059773, Ehmt1, Nrarp, Man1b1, ENSRNOG00000013895, Bmyc, Qsox2, Gpsm1, Notch1, Dipk1b, Dbh, Vav2, Brd3,
ENSRNOG00000057465, Mrps2, Slc27a4, Sptan1, Tbc1d13, Dolk, ENSRNOG00000056717, AABR07051399.1, ENSRNOG00000047244, Ntmt1, ENSRNOG00000006320, Ass1, Dnm1, St6galnac4, Mvb12b, Psmd5, Ggta1, ENSRNOG00000058364, Lhx2, Nek6, Nr4a2, Galnt5, Tanc1, AABR07052465.1, Mettl8,
Dcaf17, Dlx2, Pdk1, Rapgef4, Cdca7, Nfe2l2, Neurod1, ENSRNOG00000060480, Fam171b, Tmx2, Med19, Madd, F2, Cry2, Trim44, Fjx1, Hipk3, Depdc7, Slc12a6, ENSRNOG00000057230, Rad51, Gchfr, Spint1, Dll4, ENSRNOG00000060187,
Stard9, ENSRNOG00000015277, Spg11, Sord, Afg2b, Sema6d, Stard7, Dusp2, Fahd2a, Bcl2l11, Pced1a, Vps16, Slc4a11, Gfra4, Adissp, Crls1, Ankef1, ENSRNOG00000059311, Macrod2, Snx5, Mgme1, Kat14, Entpd6, ENSRNOG00000056483, Abhd12,
ENSRNOG00000049423, Scrt2, Defb20, Pdrg1, Xkr7, Tm9sf4, Nol4l, Dnmt3b, Necab3, Pigu, Mroh8, Rpn2, Src, Vstm2l, Tgm2, Srsf6, Pkig, Wfdc6a, LOC120102050, ENSRNOG00000033980, Neurl2, Ctsa, Pcif1, Slc12a5, Cd40,
Slc35c2, Znfx1, Snai1, Adnp, Dpm1, Mocs3, Rae1, Edn3, Sycp2, Fam217b, Ppp1r3d, Lsm14b, Rps21, Samd10, Tcea2, Myt1, Ube3c, Dpp6, Wdr86, LOC120102645, Armc10, Fbxl13, Fam185a, ENSRNOG00000052731, ENSRNOG00000060937,
Cacna2d1, Sema3e, Sema3a, Abcb1a, Rundc3b, Cdk6, Casd1, Sdhaf3, Mios, Ica1, Coxfa4, Phf14, Tmem106b, Tspan12, Ing3, Fam3c, ENSRNOG00000007392, Smo, Mest, Podxl, Akr1b1, Cnot4, Nup205, ENSRNOG00000013944, Ubn2,
Fam131b, Zfp398, Malsu1, Pals2, Hibadh, Jazf1, Znrf2, Gars1, Mindy4, Adcyap1r1, Nt5c3a, Abcg2, Gprin3, Smarcad1, Rpia, St3gal5, Atoh8, Tmem150a, ENSRNOG00000042499, Lrrtm1, Gcfc2, Dguok, Zfp638, Sfxn5, Cct7,
Pradc1, Egr4, Gmcl1, Gfpt1, Mgll, Podxl2, Chchd6, Chst13, Nup210, Slc6a6, Frmd4b, Gpr27, Pdzrn3, ENSRNOG00000055841, Trnt1, Srgap3, Marchf8, Hnrnpf, Zfp248, Lrtm2, Erc1, Rad52, Bid, Pex26, Iqsec3,
AC115420.4, Cops7a, LOC120102584, Iffo1, LOC147995063, LOC120102626, Ybx3, Cdkn1b, LOC120102674, Gucy2c, Arhgdib, Aebp2, Recql, Golt1b, Ldhb, St8sia1, Rassf8, Bhlhe41, Ints13, Fgfr1op2, Tm7sf3, Ppfibp1, Klhl42, Ccdc91, Sinhcaf,
Jph1, Tmem70, Lactb2, Slco5a1, Prex2, Atp6v1h, Lypla1, Rps20, Snord54, Nsmaf, Ccne2, Ints8, ENSRNOG00000015004, ENSRNOG00000059459, ENSRNOG00000058934, Tmem64, Osgin2, Ripk2, Mmp16, Ndufaf4, ENSRNOG00000008475, Rragd, Pm20d2, Zfp292, Aco1,
Tmem215, Ube2r2, Cntfr, Sigmar1, Fancg, Tpm2, ENSRNOG00000050061, Tdrd7, Tstd2, Ncbp1, Anp32b, Coro2a, Nipsnap3b, Fsd1l, Tmem38b, Abitram, Elp1, Tmem245, Epb41l4b, Ptpn3, Lpar1, Dnajc25, Snx30, Whrn, Tle1,
Plin2, Slc24a2, Focad, Plaa, Mysm1, Oma1, Dab1, Ssbp3, Lrrc42, Ift25, Ndc1, Cc2d1b, ENSRNOG00000009519, Rnf11, ENSRNOG00000060975, Atpaf1, Dmbx1, Ccdc17, Nasp, ENSRNOG00000055526, Eif2b3, Ptprf, Elovl1, Ybx1, Ppcs,
Zmynd12, Ctps1, Mfsd2a, Pabpc4, Ndufs5, Rhbdl2, Rragc, Grik3, Mrps15, Stk40, Map7d1, Zmym4, Zmym6, Ak2, Rnf19b, Zbtb8os, Rbbp4, Txlna, Khdrbs1, Adgrb2, Col16a1, Hcrtr1, Pum1, Sdc3, Stx12,
Map3k6, Trnp1, Nudc, Nr0b2, Rps6ka1, Cep85, Pdik1l, Extl1, Stmn1, ENSRNOG00000045542, Mtfr1l, Syf2, Srsf10, Hmgcl, ENSRNOG00000055279, ENSRNOG00000022457, C1qa, Pink1, ENSRNOG00000049609, Vwa5b1, Htr6, Fam131c, ENSRNOG00000060917, Pdpn, Mfn2,
Clcn6, ENSRNOG00000055715, Ciroz, Park7, Plekhg5, Acot7, Icmt, C5h1orf174, Cep104, Arhgef16, Morn1, Ski, Nadk, ENSRNOG00000042062, Vwa1, Acap3, Pusl1, B3galt6, Sdf4, Qpct, Cyp1b1, ENSRNOG00000054672, Thada, Lrpprc, Mcfd2,
Ttc7a, Msh2, Epcam, ENSRNOG00000055725, Fam98a, Birc6, Wdr43, Lclat1, ENSRNOG00000052357, Babam2, Rbks, Krtcap3, Eif2b4, Snx17, Cad, Mapre3, Kcnk3, Cib4, Cimip2c, Selenoi, Adgrf3, Rab10, Dtnb, Fam228b, Pfn4,
Pum2, Laptm4a, Gen1, Smc6, Vsnl1, Mycn, Ddx1, E2f6, Rock2, Odc1, Snora80b, Iah1, Adam17, ENSRNOG00000057498, Mboat2, Id2, Pxdn, Slc26a4, Dus4l, Prkar2b, Nampt, Atxn7l1, Efcab10, Snx13, Ahr,
Bzw2, Ankmy2, Pnpla8, ENSRNOG00000058248, Stxbp6, Egln3, Sptssa, Mipol1, Prps1l3, Mia2, Dorip1, Prpf39, Mgat2, ENSRNOG00000004791, Gpr135, Jkamp, Dhrs7, Hif1a, Sgpp1, AABR07064867.2, Mthfd1, Max, Tmem229b, Actn1, Exd2,
Smoc1, Slc8a3, Acot2, Heatr4, Acot5-ps1, Acot5, Acot3, Bbof1, Abcd4, Mlh3, Fos, Angel1, ENSRNOG00000061785, Galc, Zc3h14, ENSRNOG00000060126, Calm1, Rps6ka5, Ccdc88c, Itpk1, Ppp4r4, Clmn, Hhipl1, Cinp, Tecpr2,
Cdc42bpb, AABR07065589.1, Mark3, Klc1, C6h14orf180, Adss1, Nudt14, Pacs2, Ncapg2, Cdca7l, Ptges3, Cd63, Mfsd12, Tjp3, Zbtb7a, Diras1, Lingo3, Mob3a, Izumo4, ENSRNOG00000060500, Scamp4, Klf16, ENSRNOG00000048204, Dazap1, Gamt,
Midn, Atp5f1d, Cbarp, Wdr18, ENSRNOG00000062194, Ptbp1, Cdc34, Mier2, Hacl2, AABR07055864.2, Akap8l, Ascl4, Prdm4, Pwp1, Abtb3, Nopchap1, Hcfc2, Uqcc6, Nt5dc3, C7h12orf42, Dram1, Vezt, Fgd6, Nr2c1, Tmcc3
